Organism: Homo sapiens
Source: DisGeNET, all sources
Class: Disease or Syndrome

Score 0.3 or more (2):
- NR2E3 (nuclear receptor subfamily 2 group E member 3)
- NRL (neural retina leucine zipper)

Score below 0.1, mostly text-mined (12):
CACNA1F, CNGA3, GUCA1A, OPN1LW, GRK1, RPE65, TAAR5, PRPF8, FRMD4B, CRB1, NYX, GRK7

Disease: Enhanced S-Cone Syndrome
UMLS: C1849394
